# PEGINTERFERON ALFA-2A

Organism: Homo sapiens
Source: Harmonizome dataset DGIdb Drug Targets 2026
Set type: drug
Association: protein-drug associations by data aggregation and curation
Measurement: association by data aggregation

Genes (30):
DNAAF9, OAS1, MICB, SOCS3, METTL1, NT5C2, ZHX2, FTO, CALR, IFNL4, CYP27B1, IFNAR2, IFNAR1, IFNL3, CXCL10, IL18, IFNA2, IDO1, VHL, NAT2, SLC29A1, TG, HLA-B, CTLA4, HLA-A,
IL6, FGFR2, ABCB1, EGFR, VDR

Link: https://dgidb.org/results?searchType=drug&searchTerms=PEGINTERFERON ALFA-2A
